# Integrin alpha C

Organism: Homo sapiens
Source: Enrichr library Pfam InterPro Domains
Set type: genes whose proteins contain a domain or belong to a family
Resource: ftp://ftp.ebi.ac.uk/pub/databases/interpro/

Genes (12):
- ITGA7 (integrin subunit alpha 7)
- ITGA4 (integrin subunit alpha 4)
- ITGA8 (integrin subunit alpha 8)
- ITGAV (integrin subunit alpha V)
- ITGA2 (integrin subunit alpha 2)
- ITGA2B (integrin subunit alpha 2b)
- ITGAE (integrin subunit alpha E)
- ITGAM (integrin subunit alpha M)
- ITGA5 (integrin subunit alpha 5)
- ITGAL (integrin subunit alpha L)
- ITGAX (integrin subunit alpha X)
- IPR013513
